Organism: Mus musculus
Source: miEAA, Cellular miRNAome Highly expressed mature

microRNAs (12):
mmu-let-7c-5p, mmu-let-7f-5p, mmu-miR-100-5p, mmu-miR-148a-3p, mmu-miR-205-5p, mmu-miR-21a-5p, mmu-miR-22-3p, mmu-miR-26a-5p, mmu-miR-27a-3p, mmu-miR-31-5p, mmu-miR-92a-3p, mmu-miR-99b-5p

microRNA set: Highly expressed in Esophagus epithelial cell
